Organism: Mus musculus
Source: miEAA, GO Annotations indirect mature

microRNAs (4):
- mmu-miR-1192
- mmu-miR-26a-5p
- mmu-miR-495-3p
- mmu-miR-146a-5p

microRNA set: positive regulation of timing of anagen (GO:0051885)
